primary adaptive immune response involving T cells and B cells
Macaca mulatta, Gene Ontology annotations

An adaptive immune response mediated by naive T or B cells against an antigen not previously encountered by immune system.

Identifier: GO:0090721
Parent terms: is a adaptive immune response based on somatic recombination of immune receptors built from immunoglobulin superfamily domains; is a primary adaptive immune response
Aspect: biological process
Evidence codes: IEA electronic annotation

Genes annotated directly (1):
- BACH2 (BTB domain and CNC homolog 2): involved in, IEA
